ABplpppap
Caenorhabditis elegans, WormBase anatomy annotations

embryonic cell

Identifier: WBbt:0006665
Parent terms: is a embryonic cell

Genes expressed here (6):
- egl-18 (Putative transcription factor egl-18): WBPaper00004833
- elt-6 (Transcription factor elt-6): WBPaper00040986; WBPaper00004833
- hcp-3 (Histone H3-like centromeric protein hcp-3): uncertain, WBPaper00005281
- hlh-2 (Helix-loop-helix protein hlh-2): WBPaper00002826
- nhr-2 (Nuclear hormone receptor family member nhr-2): uncertain, WBPaper00002779
- ten-1 (EGF-like domain-containing protein;Teneurin-1;Tox-GHH domain-containing protein): WBPaper00025239

Genes expressed here: WBPaper00040986 (32):
eor-1, gadr-1, ceh-6, C25D7.10, swsn-7, ceh-21, lsy-27, mir-57, egl-27, C50F7.5, die-1, hmg-1.2, dsl-1, saeg-2, egl-5, nob-1, myrf-2, sma-9, fkh-4, ceh-43, ceh-41, ceh-36, pbrm-1, nhr-25, pha-4,
sup-37, irx-1, lin-26, dhhc-10, cdc-5L, pal-1, R144.3
